# stat3 signaling pathway

Organism: Homo sapiens
Source: Harmonizome dataset Biocarta Pathways
Set type: pathway
Association: protein-pathway associations from curated pathways
Measurement: association by literature curation

Genes (8):
JAK2, MAPK3, MAPK1, TYK2, MTOR, JAK3, JAK1, STAT3

Link: http://cgap.nci.nih.gov/Pathways/BioCarta/h_stat3Pathway
